microRNA set: SRPRA
Species: Homo sapiens
Database: miEAA, miRTarBase mature

microRNAs (49):
- hsa-miR-6737-5p
- hsa-miR-32-5p
- hsa-miR-5572
- hsa-miR-424-5p
- hsa-miR-15b-5p
- hsa-miR-6890-3p
- hsa-miR-3681-3p
- hsa-miR-2115-3p
- hsa-miR-6881-5p
- hsa-miR-484
- hsa-miR-30d-5p
- hsa-miR-30c-5p
- hsa-miR-4260
- hsa-miR-30a-5p
- hsa-miR-450a-2-3p
- hsa-miR-6812-5p
- hsa-miR-216a-3p
- hsa-miR-3064-3p
- hsa-miR-6819-5p
- hsa-miR-6514-5p
- hsa-miR-16-5p
- hsa-miR-92b-3p
- hsa-miR-4742-5p
- hsa-miR-4433b-3p
- hsa-miR-497-5p
- hsa-miR-6838-5p
- hsa-miR-3170
- hsa-miR-6757-3p
- hsa-miR-30e-5p
- hsa-miR-646
- hsa-miR-25-3p
- hsa-miR-26b-5p
- hsa-miR-374b-3p
- hsa-miR-3197
- hsa-miR-6855-5p
- hsa-miR-128-3p
- hsa-miR-15a-5p
- hsa-miR-503-5p
- hsa-miR-30c-1-3p
- hsa-miR-4524a-5p
- hsa-miR-30b-5p
- hsa-miR-195-5p
- hsa-miR-421
- hsa-miR-423-3p
- hsa-miR-1251-3p
- hsa-miR-4316
- hsa-miR-4524b-5p
- hsa-miR-92a-3p
- hsa-miR-6765-5p
